Organism: Danio rerio
Source: FishEnrichr library Phenotype GeneRIF Predicted zscore
Set type: genes predicted for the term from their co-expression with genes already linked to it

Genes (57):
adgrg1 adora2aa aicda avpr1ab cap1 cc2d2a ccm2 cebp1 cebpa cxcl11.8 cxcr4b cyp19a1a cyp21a2 dnaaf11 egfra fgf1a fgf23 fgf5 fosab fosl2 gadd45ba gcgrb gdnfa ghsra hcrt
hsp70.3 hsp90aa1.2 ifng1r jdp2b kcnip3b kitb mmp25b mpx mtf1 mul2 neurog3 nphs1 npsn nr5a1a p2rx3a pax3b pcdh15a ponzr1 pth1b pth4 ptmaa reep6 rxfp1 scinlb scube1
spi1b tafazzin tfpi2 tgfb1a tnfrsf1a tnni1a wasb

Gene list: neutrophil chemotaxis
